microRNA set: PDGFRB
Species: Homo sapiens
Database: miEAA, miRTarBase mature

microRNAs (10):
- hsa-miR-224-5p
- hsa-miR-24-3p
- hsa-miR-29a-3p
- hsa-miR-29b-3p
- hsa-miR-29c-3p
- hsa-miR-30b-5p
- hsa-miR-34a-5p
- hsa-miR-34c-5p
- hsa-miR-767-5p
- hsa-miR-9-5p
